Disease: low molecular weight proteinuria with hypercalciuric nephrocalcinosis
Species: Mus musculus
Database: Alliance of Genome Resources disease annotations
Description: A Dent disease characterized by elevated levels of low molecular weight proteins in the urine, hypercalciuria, and nephrocalcinosis that has material basis in hemizygous or homozygous mutation in the CLCN5 gene on chromosome Xp11.22.
Identifier: DOID:0111815
Synonyms: low molecular weight proteinuria with hypercalciuria and nephrocalcinosis
Parent terms: is a Dent disease; is a nephrocalcinosis; is a Hypercalciuria
Evidence codes: IEA electronic annotation

Associated genes (3):
- Clcn3 (chloride channel, voltage-sensitive 3): implicated via orthology, IEA based on ClC-c (Dme)
- Clcn4 (chloride channel, voltage-sensitive 4): implicated via orthology, IEA based on ClC-c (Dme)
- Clcn5 (chloride channel, voltage-sensitive 5): implicated via orthology, IEA based on CLCN5 (Hsa), ClC-c (Dme)
